Term: congenital muscular dystrophy due to LMNA mutation
Species: Homo sapiens
Database: DISEASES (Jensen lab), knowledge channel; confidence from 1 to 5
Description: A congenital muscular dystrophy characterized by autosomal dominant inheritance that has material basis in heterozygous mutation in the LMNA gene on chromosome 1q22.
Identifier: DOID:0110640
Synonyms: congenital muscular dystrophy LMNA-related; L-CMD; Mdcl
Parent terms: is a congenital muscular dystrophy; is a autosomal dominant disease; is a Laminopathies

Genes annotated directly (1):
- LMNA (lamin A/C): confidence 5, MedlinePlus
